centriole-centriole cohesion
Sus scrofa, Gene Ontology annotations

The cell cycle process in which the two centrioles within a centrosome remain tightly paired.

Identifier: GO:0010457
Parent terms: is a cell cycle process; part of centrosome cycle
Aspect: biological process
Evidence codes: IBA biological aspect of ancestor; IEA electronic annotation

Genes annotated directly (4):
- CEP44 (centrosomal protein 44): involved in, IBA; IEA
- CNTLN (centlein): involved in, IBA; IEA
- RTTN (rotatin): involved in, IBA
- SGO1 (shugoshin 1): involved in, IBA; IEA

Genes annotated directly: involved in, IEA (6):
- NIN (ninein)
- CEP250 (centrosomal protein 250)
- DCTN1 (dynactin subunit 1)
- CEP68 (centrosomal protein 68)
- CROCC (ciliary rootlet coiled-coil, rootletin)
- CEP135 (centrosomal protein 135)
